# MFE319

Organism: Homo sapiens
Source: Harmonizome dataset CCLE Cell Line Gene Mutation Profiles
Set type: cell line
Association: gene-cell line associations by mutation of gene in cell line
Measurement: gene mutation by hybrid capture sequencing

Genes (511):
AGAP2 NEK3 THRAP3 EPHA5 DNMT1 STRADA APAF1 WNK2 PDIK1L XPO4 ARNT ARFGEF1 STK33 MAP2K4 ABI1 ELK1 GATA2 TNK1 FLNB NCAM1 TFDP1 ZFYVE9 DICER1 TEC NYNRIN
BMPR1B RAD50 FANCF COL3A1 PER1 MAP4K4 TNRC6B STAG3 CTBP1 CEP43 WNK4 DNMT3B PRKDC TLR7 MLLT1 MMP1 ZBTB16 RPS6KB2 RGL1 PEAK1 PSKH1 ERBB2 ATR PIK3R1 LHFPL6
WNK1 BRSK2 ADAM29 EP300 PRKCG TRIM67 RHOA HNRNPA2B1 CDKN2A BCL10 ABCC3 ZNF608 MAST2 FN1 FASN CYB5R4 YES1 WEE2 MLLT3 NOS3 SNX19 ALPK2 BRD3 MYO18B FZD1
CHD1 HMGN2P46 ULK2 MAP3K14 MUC1 PPARA CLTCL1 COPS5 BIRC5 RXRA ACACB PRAG1 SOS1 VPS13B EIF4E INSRR GRIN2A HAPLN1 HOXD10 TNFSF11 NFKB2 NUP98 NLRP1 PAXIP1 FLI1
LRP1 PMS2 CDK14 STK4 PIK3C2G PTK2 IL1RAP CIC CHD8 RUNX2 IRS2 EPHA2 BLM BIK ERCC4 ALS2 NR1H2 TNFRSF1B MAP3K20 PRKACA MAP3K1 WRN MECOM CREB3L2 DAPK1
DDIT3 PDGFRB STK36 RICTOR CUBN LRP2 CHL1 FOXO3 FANCI TBCK TTK EPHA1 TRIM36 GOPC HGF COL14A1 COQ8A TAOK3 PTPRD NCOA3 STK31 PRDM16 SPTAN1 SLCO4A1 PLK4
SOX10 ELN PATZ1 TNKS2 CASP9 JAK1 ANAPC5 ROBO2 TAOK2 NPM1 TIE1 MAP3K13 TNFRSF8 MRE11 TMEM123 ADAMTS20 MET NOTCH3 LZTR1 MAP3K11 MKRN3 PGGT1B PRKCQ CTNNA2 PXK
PASK RAPGEF2 ERCC5 CDKL1 PICALM MYLK MAPK12 DAB1 GRIN2B LIF ARID1A CLPTM1 ATP10A PTK2B DDR1 NUP210 PI4K2B MDM4 MTOR FNBP1 PSENEN RBPJ PRKCH YAP1 DBN1
PIP5K1A EXT1 CNTRL CARD10 TIMP3 ILK TSC1 HERC2 SIK3 TESK2 BRAF CREBBP CDC5L MALT1 LMTK3 BMI1 BAX TSC2 NOTCH4 MAPK13 FMN2 PCM1 SACS RELA TRPS1
CACNB2 NIN REM1 ACSL6 BAG6 RARA CCR4 MAP2K1 TCEA1 CSF1R ARHGAP29 EPHA4 BRD4 MTUS2 CSNK1G3 VRK1 RPS6KA4 IKZF1 MAP3K21 WIF1 MAP3K7 MAP3K5 CASP6 ADAM22 BID
STK24 PRKCI TRIM42 RAP1GDS1 TNK2 NSD2 MAPK11 CCDC170 TNNI3K TOP2B FBXO43 TRIP11 LRRK2 CDK10 KALRN HSP90AB1 CXCR4 ADGRG4 PSEN2 KDR PDE4DIP ETV6 CDK18 CASP7 HIF1A
STK38 KTN1 NUAK2 EGFR VEGFC ASPH ERC1 CSPP1 LRP1B MAF GAB1 CDH11 MFSD2A MAPK3 PAX3 TERT MNX1 RRM2 NEK6 GPHN OBSCN RIPK4 BRSK1 SEPTIN9 FLCN
SUFU LATS2 DDX10 STK16 MAP3K3 RPL22 NF2 EPHA8 ULK1 CDK11B RBL1 ERBB3 PIP5K1C PLCG2 KIAA1549 UNC79 MYB MYH11 NACA PGR CASP1 NUP214 FGFR2 ITGB1 CAMK2A
ZMYND10 CDKL5 EPS15 BMX RIMS2 CLTC SEPTIN6 PKN1 TP53 SETDB1 TNFAIP3 PLEKHA5 AKAP12 CERT1 CPNE5 FCRL4 RBL2 JARID2 GLG1 PARP1 SLC22A15 ZAP70 ROBO1 NIPBL BLNK
AXIN2 KMT2C NPR1 KDM5A OMD STYK1 CAD AKAP6 HIPK3 PTPRT PXN CSMD3 SDHC NUMA1 EPHA3 STAR SLC22A3 SMURF2 DDR2 TYK2 UHMK1 ADHFE1 ITPR2 BRCA2 TLK1
RPS6KA2 KAT6B BRDT SPEN NOTCH1 SCYL1 GNAS CCNT1 EPHA6 PLCG1 DDX6 DLL1 KAT6A RECQL4 GRK2 DDX1 FBXW7 RPS6KL1 CTBP2 CCDC50 PRKD3 MAST1 JAG1 REL CDC7
PMS1 CSF3R PRKG1 ABL2 GAK MAML3 DAXX MSH6 PTEN LMTK2 EWSR1 ITGB8 MAGEB16 TGS1 SMARCB1 TLN1 BCR MGA TPR TFEB HNRNPH1 JAK2 STK40 FLT4 PML
TFR2 VDR PAK1 PCDH15 GLI2 PKHD1 BMPR2 APC ERBB4 MARK3 MYH1 ZMYM2 SMARCA4 AGAP2-AS1 SIX4 DACH1 STK25 CDKN2D N4BP2 ITGA10 UBR5 TLK2 IL1B MUSK PAK6
ZNF331 ITGAV PRKD2 RPS6KA5 ACACA PLCB2 TPO GRIA3 SORL1 SMC2 GRIK1 PAX7 AKT1 FLNA PAFAH1B2 ZNF276 NF1 FIP1L1 CD79B LYN ADAM28 KLK7 ADAM17 MINK1 DIABLO
GUCY2C ACVRL1 MAML1 BLK UNC13C DSTYK TRIM28 CDC42BPB MATK HMMR TAF1L BIRC3 TIAM1 AFF4 DST COL1A1 LNX2 PREX2 PIP4K2B EPHB4 AFF3 PAPPA PRRX1 DFFB TPM3
DCLK2 CNTN6 NEK7 MAP3K4 CYP24A1 TNFRSF18 CNTN5 HDAC6 TTN FLT1 BUB1B
